ACOT2
Homo sapiens, miEAA, NPInter mature

microRNAs (9):
hsa-miR-185-3p, hsa-miR-3163, hsa-miR-665, hsa-miR-525-3p, hsa-miR-1249-3p, hsa-miR-4306, hsa-miR-603, hsa-miR-499a-3p, hsa-miR-543
